Organism: Homo sapiens
Source: Gene Ontology annotations
Aspect: molecular function
Evidence codes: IDA direct assay; IEA electronic annotation

Genes annotated directly (1):
- TRNT1 (tRNA nucleotidyl transferase 1): enables, IDA PMID:22076379; IDA PMID:25640237; IEA

GO term: CCACCA tRNA nucleotidyltransferase activity
Catalysis of the reaction: a tRNA with a 3' CCA end + 2 CTP + ATP = a tRNA with a 3' CCACCA end + 3 diphosphate.
Identifier: GO:0160016
Parent terms: is a cytidylyltransferase activity; is a catalytic activity, acting on a tRNA
